Disease: Cancer Pain
Species: Rattus norvegicus
Database: Rat Genome Database disease ontology annotations
Description: Pain that may be caused by or related to cellular, tissue, and systemic changes that occur during NEOPLASM growth, tissue invasion, and METASTASIS.
Identifier: DOID:9008104
Synonyms: Cancer Associated Pain; Cancer-Associated Pains; Cancer Pains; Cancer Related Pain; Cancer-Related Pains; Neoplasm Associated Pain
Parent terms: is a Pain
Evidence codes: IEP expression pattern; IMP mutant phenotype

Genes annotated directly (7):
- Mir338 (microRNA 338): IEP PMID:28108674
- Slit2 (slit guidance ligand 2): ameliorates, IMP PMID:26738857
- Cxcr4 (C-X-C motif chemokine receptor 4): IEP PMID:28108674; IMP PMID:28638088
- Robo1 (roundabout guidance receptor 1): exacerbates, IMP PMID:26738857
- Dlg4 (discs large MAGUK scaffold protein 4): ameliorates, IMP PMID:26738857
- Pik3cg (phosphatidylinositol-4,5-bisphosphate 3-kinase, catalytic subunit gamma): IEP PMID:25919859
- Jak2 (Janus kinase 2): treatment, IEP PMID:30027795
